DEFB136 (Homo sapiens): relations recorded in curated interaction databases

DEFB136 interacts with ADAMTS2 (BioGRID) [PMID 33961781]; ADAMTS7 (BioGRID) [PMID 33961781]; ALDH6A1 (BioGRID) [PMID 33961781]; BANP (BioGRID) [PMID 33961781]; CASK (BioGRID) [PMID 33961781]; COL6A1 (BioGRID) [PMID 33961781]; COL6A2 (BioGRID) [PMID 33961781]; CTBS (BioGRID) [PMID 33961781]; EOGT (BioGRID) [PMID 33961781]; FBLN2 (BioGRID) [PMID 33961781]; FKBP14 (BioGRID) [PMID 33961781]; FUT11 (BioGRID) [PMID 33961781]; GARS1 (BioGRID) [PMID 33961781]; IFI30 (BioGRID) [PMID 33961781]; ITGA8 (BioGRID) [PMID 33961781]; ITGAV (BioGRID) [PMID 33961781]; ITPA (BioGRID) [PMID 33961781]; JAG2 (BioGRID) [PMID 33961781]; LDLR (BioGRID) [PMID 33961781]; LOXL2 (BioGRID) [PMID 33961781]; LOXL3 (BioGRID) [PMID 33961781]; LRP1B (BioGRID) [PMID 33961781]; MANBA (BioGRID) [PMID 33961781]; MICA (BioGRID) [PMID 33961781]; MRC2 (BioGRID) [PMID 33961781].
DEFB136 interacts with NACC1 (BioGRID) [PMID 33961781]; NELL2 (BioGRID) [PMID 33961781]; NPTX1 (BioGRID) [PMID 33961781]; PALS2 (BioGRID) [PMID 33961781]; PEX19 (BioGRID) [PMID 33961781]; PLXNA2 (BioGRID) [PMID 33961781]; PROS1 (BioGRID) [PMID 33961781]; RNF166 (BioGRID) [PMID 33961781]; SELENON (BioGRID) [PMID 33961781]; SNX1 (BioGRID) [PMID 33961781]; SNX2 (BioGRID) [PMID 33961781]; SNX5 (BioGRID) [PMID 33961781]; SNX6 (BioGRID) [PMID 33961781]; STK39 (BioGRID) [PMID 33961781]; TMEM67 (BioGRID) [PMID 33961781]; WAPL (BioGRID) [PMID 33961781]; ZNG1C (BioGRID) [PMID 33961781].